GO term: attachment of telomeric heterochromatin to nuclear envelope
Species: Candida parapsilosis CDC317
Database: Gene Ontology annotations
Description: The process in which physical connections are formed between sub-telomeric heterochromatin and the nuclear envelope facilitating bouquet formation.
Identifier: GO:0140698
Parent terms: is a chromosome attachment to the nuclear envelope
Aspect: biological process
Evidence codes: IEA electronic annotation

Genes annotated directly (1):
- CPAR2_600670 (uncharacterized protein): acts upstream of or within, IEA
